Organism: Homo sapiens
Source: Human Phenotype Ontology gene annotations

Genes with this phenotype in their diseases (3):
- VCL (vinculin): hypertrophic cardiomyopathy 15 (OMIM:613255, 1/1)
- TNNI3 (troponin I3, cardiac type): hypertrophic cardiomyopathy 7 (OMIM:613690, 3/6)
- FHOD3 (formin homology 2 domain containing 3): cardiomyopathy, familial hypertrophic, 28 (OMIM:619402, 2/41)

Phenotype: Apical hypertrophic cardiomyopathy
Apical hypertrophic cardiomyopathy (AHCM) is diastolic dysfunction due to abnormal stiffness of the left ventricle during diastole, with resultant impaired ventricular filling. In AHCM thickened apical segments produce a crowded, spade-shaped, small apical cavity.
Identifier: HP:0031992
Parent terms: is a Hypertrophic cardiomyopathy
